Organism: Arabidopsis thaliana
Source: Gene Ontology annotations
Aspect: biological process
Evidence codes: IBA biological aspect of ancestor; IDA direct assay; IGI genetic interaction; IMP mutant phenotype; TAS traceable author statement

Genes annotated directly (14):
- ABCB19 (ATP binding cassette subfamily B19): acts upstream of or within, IMP PMID:11701880
- ABCB4 (ATP binding cassette subfamily B4): acts upstream of or within, IMP PMID:17557805
- AGG2 (G-protein gamma subunit 2): acts upstream of or within, IMP PMID:18441222 | involved in, IBA
- ATPK7 (Protein kinase superfamily protein): involved in, TAS PMID:23709629
- AUF1 (F-box family protein): acts upstream of or within, IMP PMID:21653785
- D6PKL1 (D6 protein kinase like 1): involved in, TAS PMID:23709629
- D6PKL2 (D6 protein kinase like 2): involved in, TAS PMID:23709629
- ENP (Phototropic-responsive NPH3 family protein): acts upstream of or within, IGI with PID PMID:17913786
- GN (sec7 domain-containing protein): acts upstream of or within, IMP PMID:18394892
- NRT1.1 (nitrate transporter 1.1): acts upstream of or within, IMP PMID:31431511
- PIN6 (Auxin efflux carrier family protein): involved in, IMP PMID:23922907; IBA
- SIP3 (SOS3-interacting protein 3): acts upstream of or within, IMP PMID:19187042
- TRN1: involved in, IMP PMID:8674420
- ZIFL1 (zinc induced facilitator-like 1): acts upstream of or within, IDA PMID:23524662

GO term: basipetal auxin transport
The unidirectional movement of auxin from the apex to base of an organ, including the shoot, leaf, primary root, or lateral root.
Identifier: GO:0010540
Parent terms: is a auxin polar transport
